Disease: Congenital high-molecular-weight kininogen deficiency
Species: Homo sapiens
Database: Orphanet rare diseases and associated genes
Description: A rare genetic hematologic disease characterized by abnormal surface-mediated activation of fibrinolysis due to the deficiency of high-molecular-weight kininogen in plasma. Activated partial thromboplastin time (aPTT) may be prolonged. Clinically, patients are typically asymptomatic and do not show increased bleeding or thrombotic tendency.
Identifier: ORPHA:483
Parent terms: is a Rare hemorrhagic disorder due to a constitutional coagulation factors defect

Associated genes (1):
- KNG1 (kininogen 1): disease-causing germline mutation(s), PMID:17522339
